Organism: Candida albicans SC5314
Source: Gene Ontology annotations
Aspect: molecular function
Evidence codes: IBA biological aspect of ancestor; NAS non-traceable author statement

Genes annotated directly (1):
- HEM4: enables, NAS PMID:15387822; IBA

GO term: uroporphyrinogen-III synthase activity
Catalysis of the reaction: hydroxymethylbilane = H2O + uroporphyrinogen III.
Identifier: GO:0004852
Parent terms: is a hydro-lyase activity
